microRNA set: GO0014050 negative regulation of glutamate secretion
Species: Homo sapiens
Database: miEAA, miRWalk GO mature

microRNAs (4):
hsa-miR-34a-5p, hsa-miR-204-5p, hsa-miR-125b-5p, hsa-miR-21-5p
